growth hormone secretagogue receptor activity
Danio rerio, Gene Ontology annotations

Combining with ghrelin to initiate a change in cell activity.

Identifier: GO:0001616
Synonyms: ghrelin receptor activity
Parent terms: is a G protein-coupled receptor activity
Aspect: molecular function
Evidence codes: IBA biological aspect of ancestor

Genes annotated directly (2):
- ghsrb (growth hormone secretagogue receptor b): enables, IBA
- ghsra (growth hormone secretagogue receptor a): enables, IBA
